Gene list: hsa-miR-3145-3p
Species: Homo sapiens
Database: Harmonizome dataset TargetScan Predicted Nonconserved microRNA Targets
Link: http://www.targetscan.org/cgi-bin/targetscan/vert_70/targetscan.cgi?mirg=hsa-miR-3145-3p
Set type: microRNA
Association: target gene-microRNA associations predicted using nonconserved miRNA seed sequences
Measurement: association by computational motif search

Genes (472):
C4orf33, THYN1, JMY, NTS, PFKM, EXOC6, ZNF280B, SHCBP1L, MAP2K6, CIDEB, DYNC2LI1, THAP10, RLIM, DPYD, COL3A1, ARHGAP31, TMEM202, SLIRP-OT1, PABPC5, PRIM2, BLZF1, SPSB1, CXorf66, NDFIP2, MYADM,
ANKRD34B, TROAP, SETD4, PSMG2, CDC14A, BTNL3, SLC39A12, EXOSC8, GCDH, CDKL4, EPRS1, C15orf61, HEY1, ARMC10, VANGL1, GDPD1, SMC1B, BRIX1, KRT31, AOX1, TRAM1L1, DLG1, MYO7A, PDE6C, NEK2,
TANK, SLC18A2, CRYAB, CCDC112, CDV3, MORC3, SLC6A7, TRMT61B, LDLRAD2, DOCK4, TGM2, CBLN3, UBLCP1, ZIC1, ABCC4, KLHL4, CDH12, SULT2A1, ZNF503, XAGE2, NPAT, PLCB4, CFTR, EGFL6, ARID4B,
C1QL3, STYK1, DYNC1I1, RAB33B, ZNF610, ZCCHC18, CNBP, KRTAP1-1, OTUD6B, LRP2BP, AOC2, IL25, GPHN, PLPP3, SULT1E1, PPA1, SLC39A10, DCPH1, MRPL57, RPTN, WDR44, KRT28, UBE2V2, MIB1, NXPE3,
TFB1M, ZFYVE16, USH2A, SLC25A5, HOXC13, BTBD1, COL4A1, PCLO, KPNA5, ZNF77, PLG, ALK, TTC22, TGS1, L3HYPDH, ZNF236, GCG, RSPO2, ASB5, KIF16B, LRRC19, TSHR, TAC1, KANSL2, NDUFB6,
FAM20A, CD5L, CMSS1, WDR1, BECN1, KLF3, FNDC3A, CBX8, HACD1, MPPE1, PTGS2, S100Z, HSPA13, FBXO22, HPGD, TTC39B, ADGRE2, PI15, NDST3, SINHCAF, WDR27, KIAA1755, PAX7, CCDC148, GFPT1,
KLHL24, CCDC141, AK2, ACBD3, PCDHA1, COL13A1, SNX31, ZNF606, AP3M2, IL1B, TEX12, SCUBE3, MRS2, F11R, PRRG1, SLC22A15, DDC, RMI2, LAMB4, COL10A1, MRPL42, SPTSSB, VEGFA, TEX2, SLC25A46,
P2RY14, POP1, ARL8B, KIAA2013, FTSJ1, ZNF800, RALBP1, TIMM9, NR2C1, ADH1B, TSPYL1, HS2ST1, ADH1C, CD300A, DOCK7, DSG2, AHI1, FBXL14, CDC50A, SUPT7L, MOCS1, RCL1, DISC1, RGS13, VWDE,
LIMK2, CRLF3, SYF2, PTF1A, PRXL2C, DDX46, ITPRID2, SC5D, PANK1, CAP2, LIPA, ZNF816-ZNF321P, TMEM126B, FAM241A, NUGGC, WDR17, PPFIBP1, ARHGEF11, DYNLT2B, BID, SMN1, GALK2, TERB2, PRG4, CAMKMT,
RIGI, SSB, CNTN6, ZCCHC7, SMN2, PTPRE, ZNF267, GAN, PRPSAP1, HPS5, CPNE8, SLC35A3, TCF20, DAP3, PIWIL4, LTV1, PTPRC, ADH1A, YOD1, RBL1, POLR2B, PDS5B, C1orf146, GFOD1, GEM,
APPL1, PPP1R3G, C4BPA, ABCA13, GPR12, ACSM5, OMD, SIMC1, DDHD2, RTN4IP1, AFP, XAGE3, GLRA2, ACTR3B, CHP1, PTCHD4, RFX6, EMC8, PCDHB3, CDH6, METTL21C, OMA1, TMEM175, INTS7, PHTF2,
JADE3, ZNF529, RSBN1L, LRAT, NFKBIZ, DNAAF10, PPIE, DAAM1, PHF20L1, RBM41, BDP1, DSCC1, SELENOP, IGFBP3, TNFSF13B, PDSS2, ZNF44, HAUS5, ACTBL2, LRRIQ1, FBXO4, PSTK, ATF1, SLC15A5, GRPR,
ZNF559, UBXN4, BRCA2, ACTR3, AGL, GRK3, ZNG1F, ZNG1E, SLC4A10, CEP104, COCH, CYB5R1, DARS1, CCR2, ORC2, GBX2, GPX8, MARK1, TPD52L3, DEFB132, CAV2, PPP1R17, TRIM6, MCUR1, NRP1,
MAP3K20, TWSG1, ZC3H14, PGBD2, CKAP2, NCMAP, TPD52, DGKI, TMEM150C, YAF2, ZNF718, ZNG1C, HYDIN, PABPC1, ZNG1A, AHCTF1, PPME1, RASAL2, CNOT8, HIF1A, UNC80, ATXN7L1, ARHGAP42, PLAC8, ACSM3,
BBIP1, CBR1, FUNDC1, KBTBD6, ZNF215, CACNA1C, LY75-CD302, CRBN, TUSC3, GPR65, ADGRL4, FXYD6, QPCT, ZNF816, THBS2, BAIAP2L1, PPM1A, ITSN2, RNF138, ZNF439, ADAM2, BCOR, BKGD, SACK1D, CD302,
NXT2, C15orf32, C8orf33, ELOVL7, RAD17, TIGIT, KCTD18, TRAT1, TDRD9, DOT1L, PLEKHA8, SELENOF, PEX1, SPRR2E, MALL, CCDC51, RLIG1, EPS15, FCGBP, PRTFDC1, AGK, RIMKLA, KIF14, UNC45B, FRA10AC1,
PRKAA2, ATG4C, KCNIP4, PCGF5, QKI, ZNF804A, HACD4, SLC17A5, RNF38, HES1, CNOT11, ANGPTL1, EXOC2, BNIP3, ZNF700, TMEM132B, RAB3IP, LRPPRC, MACF1, CFL2, SOX1, NIPSNAP3B, CACNA2D2, TMEM45B, GEMIN2,
ADIPOQ, POLR3B, PABPC3, MYOC, TMEM17, UHRF2, RABIF, FAS, FBXO5, NARS1, SPCS3, KRTAP9-3, DPY19L2, AKAIN1, TMEM106B, CIP2A, VPS13D, RTN4, C22orf23, FAM110B, RNF103, HCFC2, RPRD1A, PANK3, DEK,
SCN9A, ZNF568, ZNF782, TNFAIP6, SLC20A2, UNC13C, RFTN2, GAPT, C8orf76, FSCB, ZNF112, ANKIB1, CTCFL, ZBTB41, CDC14B, DPH6, STK39, EPHX4, C3orf80, EREG, TRIM5, OSGEPL1
